Transcription factor: ZNF160 (zinc finger protein 160)
Species: Homo sapiens
Database: ChEA3 tissue library, endocrine glands
Content: genes co-expressed with the factor in samples of this tissue

Co-expressed genes (300):
ZNF814, UNC80, SLC26A1, ZNF431, PIK3C3, ABCA5, CYP3A5, UBN2, BAZ2B, ZNF616, TMEM252, RASEF, ZSCAN30, TNRC6A, ZNF471, CCDC144BP, AC007790.4, IGF1R, ATXN2, FRK, MTRFR, KIF1B, ERVW-1, ADAMTSL3, LPA,
ZFP14, RANBP17, RFTN2, AP4S1, RUFY3, AKR1B15, RP1-209B5.2, NOPCHAP1, NDUFA9P1, ARL17B, CYB5R4, PPP1R9A, ZNF117, ANGEL1, SAR1B, NBEAL1, ZNF827, GOSR1, CCDC90B, ZNF655, RP11-536C10.3, FLRT2, PLAGL1, AL023806.1, ATP9B,
NRK, VPS8, PHKA2, CFLAR, NKTR, KIAA1328, TBCK, TSC22D3, DNM1P47, ZNF331, SMAD2, FAM228B, GRID2IP, ZNF334, TIGD1, CLEC4M, RP11-484L7.2, ANKRD36, CDC40, RP1-76C18.1, IFT81, RP11-216M21.1, ZMYM2, BBS2, CCDC125,
LRRC14B, USP17L7, ZNF652, PEAK1, IGDCC4, KPNA5, MDM4, PLB1, DNAAF9, CPEB4, TUBG1P, RPL18P10, EVI5, RP11-576C12.1, ALPK3, MCF2L2, DOCK8, ALPK1, SPATC1, AC097721.1, ITGA8, NCOA2, RPS5P2, ELF2, RPAP2,
ZNF141, GCOM1, C2CD3, PCSK6, HOXA2, RAB11FIP1P1, B3GALNT1P1, EFCAB6, CTD-2311M21.2, ERN1, DCP2, JAKMIP2, RP11-528A10.1, SLC5A9, FREM1, ITPRID1, IREB2, PTPRB, CPN2, SPP2, PREX2, ATXN3, ZNF397, SHPRH, GTF2IP20,
FOXO4, TGFBR3, MIPOL1, ZNF875, TCF4, USF3, ARHGAP28, FAM156A, ALDH7A1P1, IBTK, ZNF189, SH3PXD2B, LARP4B, KCNB1, WTIP, UBAP1L, TPH2, C4orf50, SLC23A2, GNRHR, RP11-83A24.1, PHLPP2, TMEM212, UGGT2, SETD5,
RP11-455G16.1, GGA2, MED12, PRR3, INO80D, USP17L11, HERC1, KDM5A, RP11-153M7.3, SEMA6A, KIAA0825, HSPE1P19, LDLR, FSIP2, CH507-42P11.8, PTPRH, NHLRC3, RP11-296O14.2, RP11-317B17.4, MYORG, TNRC6B, ADAM32, CTD-2119L1.1, CICP14, PEG3,
RP11-271K11.5, EPPIN, DAAM2, TBC1D32, HRNR, CCDC144A, ZFHX4, N4BP2L2, KCNV1, TULP1, CLASP1, ZEB2, FGFR4, PLD1, ZNF280D, CCDC122, AC008072.1, GPCPD1, RSRP1, PLCL2, H1-8, TUT4, ZNF808, TNXB, DYNC2H1,
SLC16A9, RP11-848G14.5, TSHZ2, LGALS16, GRIA2, MSH6, ZNF721, CILK1, KLRD1, HECW2, ZNF91, RP11-351I21.6, FNTA, RIMKLBP1, RP11-378J18.6, CUBN, CIMIP7, ITM2BP1, KHNYN, B4GALNT2, RP11-287J9.1, SERPINA10, RP11-124L9.2, C12orf76, TCAF1,
MRNIP, NR5A1, TACC1, MTHFR, SHLD2P2, DZIP3, RP11-384B12.3, CEACAM1, ZNF366, DDHD1, GPRC6A, SPG11, KCNT1, RBM22P5, PRR14L, PDE6A, SLC8A1, KRABD2, ENOSF1, REV1, RP11-434C1.5, TEK, FARP1, HERC2, SGMS1,
APOL4, PKDCC, RP11-561O4.1, ANKRD36B, ADGRL3, TCEA3, TVP23CP2, ZNF354B, PLEKHA5, BTBD3, UVSSA, AC112198.1, AMBRA1, REL, SEPTIN6, ARHGAP20, LRRC37A3, TMCO5A, OR13C9, ZNF506, CYB5R5, EFHC1, RAB30, AC104451.2, MAP3K15,
SH3BP5, DHCR24, RP11-446H18.1, ODF2L, TBC1D3P6, LDHAL6DP, AC024560.3, KRT8P47, FRS2, GRAMD1B, CTD-2517O10.5, NT5DC3, STARD13, ADGRB3, WDR7, RBM39, TMED8, AC073052.1, RP11-192H23.4, TRIM73, GATAD1, RP11-163O19.3, LYVE1, BPTF, DICER1
